TACC2 (Homo sapiens): relations recorded in curated interaction databases

TACC2 interacts with ATG9A (BioGRID) [PMID 34369648]; AURKC (BioGRID/HPRD) [PMID 14602875]; BORCS6 (BioGRID) [PMID 32296183]; CANX (IntAct/BioGRID) [PMID 29568061]; CAPZB (BioGRID) [PMID 35831314]; CCDC6 (BioGRID) [PMID 35384245]; CDK11B (HPRD) [PMID 15175163]; CDK8 (HPRD) [PMID 15175163]; CKAP5 (IntAct/BioGRID) [PMID 20360068, 26496610]; CLK2 (BioGRID) [PMID 32296183]; CLVS2 (BioGRID) [PMID 32296183]; CREBBP (BIND/BioGRID/HPRD) [PMID 14767476]; CTR9 (IntAct/BioGRID) [PMID 26496610]; DDX39A (BioGRID) [PMID 32393512]; DERL1 (BioGRID) [PMID 34079125]; DISC1 (IntAct) [PMID 31413325]; EFTUD2 (BioGRID) [PMID 28515276]; EP300 (BIND/BioGRID/HPRD) [PMID 14767476]; ESR2 (BioGRID) [PMID 29509190]; FKBP8 (BioGRID) [PMID 32877691]; FMR1 (IntAct/BioGRID) [PMID 21653829]; FOXA1 (BioGRID) [PMID 30572598]; FTSJ1 (IntAct) [PMID 17353931]; FXR1 (IntAct/BioGRID) [PMID 21653829]; GEMIN5 (BioGRID) [PMID 35831314].
TACC2 interacts with GFRA1 (BioGRID) [PMID 35831314]; GRAMD4 (BioGRID) [PMID 32296183]; H1-4 (BioGRID) [PMID 35831314]; HECTD1 (BioGRID) [PMID 29511261]; HMG20B (IntAct/BioGRID/HPRD) [PMID 16169070]; HSD17B11 (BioGRID) [PMID 34079125]; HSPA9 (BioGRID) [PMID 35831314]; KAT2A (BIND/BioGRID/HPRD) [PMID 14767476]; KAT2B (BIND/BioGRID/HPRD) [PMID 14767476]; KIF21A (IntAct/BioGRID) [PMID 26496610]; KIF5B (BioGRID) [PMID 35831314]; KXD1 (BioGRID) [PMID 33961781]; LARP1 (BioGRID) [PMID 35831314]; MAP4 (BioGRID) [PMID 35271311]; MAPRE1 (BioGRID) [PMID 34079125]; MAPRE3 (BioGRID) [PMID 34079125]; MED1 (HPRD) [PMID 15175163]; MED11 (HPRD) [PMID 15175163]; MED12 (HPRD) [PMID 15175163]; MED13 (HPRD) [PMID 15175163]; MED14 (HPRD) [PMID 15175163]; MED15 (HPRD) [PMID 15175163]; MED16 (HPRD) [PMID 15175163]; MED17 (HPRD) [PMID 15175163]; MED18 (HPRD) [PMID 15175163].
TACC2 interacts with MED19 (HPRD) [PMID 15175163]; MED20 (HPRD) [PMID 15175163]; MED21 (HPRD) [PMID 15175163]; MED22 (HPRD) [PMID 15175163]; MED23 (HPRD) [PMID 15175163]; MED24 (HPRD) [PMID 15175163]; MED25 (HPRD) [PMID 15175163]; MED26 (HPRD) [PMID 15175163]; MED28 (HPRD) [PMID 15175163]; MED29 (HPRD) [PMID 15175163]; MED30 (HPRD) [PMID 15175163]; MED31 (HPRD) [PMID 15175163]; MED4 (HPRD) [PMID 15175163]; MED6 (HPRD) [PMID 15175163]; MED7 (HPRD) [PMID 15175163]; MED8 (HPRD) [PMID 15175163]; MED9 (HPRD) [PMID 15175163]; NAA40 (BioGRID) [PMID 33916271]; NUP155 (BioGRID) [PMID 22939629]; PAXX (BioGRID) [PMID 33961781]; PCM1 (BioGRID) [PMID 35384245]; PEX14 (BioGRID) [PMID 34079125]; PIH1D1 (BioGRID) [PMID 28515276]; PML (BioGRID) [PMID 34795231]; PPP1CC (BioGRID) [PMID 23080069].
TACC2 interacts with PRC1 (BioGRID) [PMID 22939629]; PTPN1 (BioGRID) [PMID 32877691, 35831314]; RCC2 (BioGRID) [PMID 35831314]; RET (IntAct/BioGRID) [PMID 35384245]; RHOT2 (BioGRID) [PMID 32877691]; RIGI (BioGRID) [PMID 32513696]; RNF41 (BioGRID) [PMID 29560723]; RXRB (HPRD) [PMID 15207008]; SEC61B (BioGRID) [PMID 34079125]; SLAIN2 (IntAct/BioGRID) [PMID 26496610]; SMARCA2 (IntAct/BioGRID) [PMID 21653829]; SMARCB1 (BioGRID/HPRD) [PMID 12620397]; SMS (BioGRID) [PMID 35831314]; SOSTDC1 (BioGRID) [PMID 32801337]; TACC1 (IntAct/BioGRID) [PMID 26496610, 28514442, 33961781]; TGM1 (BioGRID) [PMID 32296183]; TIPARP (BioGRID) [PMID 35439318]; TMPO (BioGRID) [PMID 34079125]; TOMM20 (IntAct/BioGRID) [PMID 29568061]; TRIM25 (BioGRID) [PMID 29117863]; TRIM67 (BioGRID) [PMID 36215168]; TTK (IntAct/BioGRID) [PMID 15304323]; TUBA1A (IntAct) [PMID 27291054]; TUBA1B (BioGRID) [PMID 35271311]; TUBB3 (IntAct) [PMID 27291054].
TACC2 interacts with TUBB4B (BioGRID) [PMID 35271311]; VIRMA (BioGRID) [PMID 29507755]; YEATS4 (BioGRID/HPRD) [PMID 12620397]; YWHAE (BioGRID) [PMID 35271311]; YWHAZ (BioGRID) [PMID 35271311]; ZRANB1 (BioGRID) [PMID 35944360].
TACC2 is in a complex with KAT2B (CORUM) [PMID 14767476]; TACC3 (CORUM) [PMID 14767476].